Organism: Mus musculus
Source: MSigDB 2026.2.Mm, GO cellular component

Members (77):
- 9630013A20Rik (RIKEN cDNA 9630013A20 gene)
- Aebp2 (AE binding protein 2)
- Ash2l (ASH2 like histone lysine methyltransferase complex subunit)
- Bacc1 (BPTF associated chromatin complex component 1)
- Bod1 (biorientation of chromosomes in cell division 1)
- Bod1l (biorientation of chromosomes in cell division 1-like)
- Cbx5 (chromobox 5)
- Chaer1 (cardiac hypertrophy associated epigenetic regulator 1)
- Chd8 (chromodomain helicase DNA binding protein 8)
- Cxxc1 (CXXC finger protein 1)
- Dnmt3l (DNA methyltransferase 3-like)
- Dpy30 (dpy-30, histone methyltransferase complex regulatory subunit)
- Dydc1 (DPY30 domain containing 1)
- Dydc2 (DPY30 domain containing 2)
- E2f6 (E2F transcription factor 6)
- Eed (embryonic ectoderm development)
- Epop (elongin BC and polycomb repressive complex 2 associated protein)
- Ezh1 (enhancer of zeste 1 polycomb repressive complex 2 subunit)
- Ezh2 (enhancer of zeste 2 polycomb repressive complex 2 subunit)
- Gm42742
- Hcfc1 (host cell factor C1)
- Hcfc2 (host cell factor C2)
- Hdac2 (histone deacetylase 2)
- Hdac9 (histone deacetylase 9)
- Ino80c (INO80 complex subunit C)
- Jarid2 (jumonji and AT-rich interaction domain containing 2)
- Kansl1 (KAT8 regulatory NSL complex subunit 1)
- Kat8 (K(lysine) acetyltransferase 8)
- Kdm1a (lysine (K)-specific demethylase 1A)
- Kdm6a (lysine (K)-specific demethylase 6A)
- Kdm6b (KDM1 lysine (K)-specific demethylase 6B)
- Kmt2a (lysine (K)-specific methyltransferase 2A)
- Kmt2b (lysine (K)-specific methyltransferase 2B)
- Kmt2c (lysine (K)-specific methyltransferase 2C)
- Kmt2d (lysine (K)-specific methyltransferase 2D)
- Las1l (LAS1-like (S. cerevisiae))
- Max (Max protein)
- Mcrs1 (microspherule protein 1)
- Men1 (multiple endocrine neoplasia 1)
- Mga (MAX gene associated)
- Mtf2 (metal response element binding transcription factor 2)
- N6amt1
- Ncoa6 (nuclear receptor coactivator 6)
- Nsd1 (nuclear receptor-binding SET-domain protein 1)
- Paxip1 (PAX interacting (with transcription-activation domain) protein 1)
- Pelp1 (proline, glutamic acid and leucine rich protein 1)
- Phf1 (PHD finger protein 1)
- Phf19 (PHD finger protein 19)
- Phf20 (PHD finger protein 20)
- Prdm4 (PR domain containing 4)
- Prdm8 (PR domain containing 8)
- Prmt5 (protein arginine N-methyltransferase 5)
- Prpf31 (pre-mRNA processing factor 31)
- Rbbp4 (retinoblastoma binding protein 4, chromatin remodeling factor)
- Rbbp5 (retinoblastoma binding protein 5, histone lysine methyltransferase complex subunit)
- Rbbp7 (retinoblastoma binding protein 7, chromatin remodeling factor)
- Rcor1 (REST corepressor 1)
- Rnf2 (ring finger protein 2)
- Ruvbl1 (RuvB-like AAA ATPase 1)
- Ruvbl2 (RuvB-like AAA ATPase 2)
- Senp3 (SUMO/sentrin specific peptidase 3)
- Setd1a (SET domain containing 1A)
- Setd1b (SET domain containing 1B)
- Sirt1 (sirtuin 1)
- Suz12 (SUZ12 polycomb repressive complex 2 subunit)
- Taf1 (TATA-box binding protein associated factor 1)
- Taf4 (TATA-box binding protein associated factor 4)
- Taf6 (TATA-box binding protein associated factor 6)
- Taf7 (TATA-box binding protein associated factor 7)
- Taf9 (TATA-box binding protein associated factor 9)
- Tex10 (testis expressed gene 10)
- Trim37 (tripartite motif-containing 37)
- Trmt112 (tRNA methyltransferase 11-2)
- Uty (ubiquitously transcribed tetratricopeptide repeat containing, Y-linked)
- Wdr5 (WD repeat domain 5)
- Wdr82 (WD repeat domain containing 82)
- Zfp335 (zinc finger protein 335)

Gene set: GOCC_HISTONE_METHYLTRANSFERASE_COMPLEX
histone methyltransferase complex
Exact source: GO:0035097
